Organism: Rattus norvegicus
Source: miEAA, GO Annotations indirect mature

microRNAs (14):
rno-miR-103-3p rno-miR-107-3p rno-miR-124-3p rno-miR-17-5p rno-miR-181a-5p rno-miR-19b-3p rno-miR-27a-3p rno-miR-27a-5p rno-miR-27b-3p rno-miR-34a-5p rno-miR-7a-5p rno-miR-7b rno-miR-93-5p rno-miR-98-5p

microRNA set: mRNA transcription by RNA polymerase II (GO:0042789)
